# pancreas_Missiaglia03_41genes

Organism: Homo sapiens
Source: GeneSigDB
Tissue: Pancreas
Study organism: Human
Platform: Custom cDNA Array
Source paper: PMID 15305381, TableII1

Table II. Genes Downregulated in pancreas Cancer Cell Lines

Genes (38):
BNC1, CSTA, SPARC, PTP4A1, IL1B, CDC123, MT3, GJA1, ID3, CCN1, CDH3, KRT4, COL16A1, FGF11, SERPINB8, ATF3, SOX15, MT1G, S100A2, CDKN1A, GPC1, TP63, S100A9, IGFBP7, CCND2,
FAT2, COL7A1, EMP1, SFN, GADD45A, DST, CSRP2, KRT6B, TFPI2, FBN2, MED24, LGALS7, MT1B
